Gene list: negative regulation of supramolecular fiber organization (GO:1902904)
Species: Saccharomyces cerevisiae
Database: YeastEnrichr library GO Biological Process 2018
Set type: genes annotated to a Gene Ontology biological process

Genes (9):
BUD14 BIM1 TDA2 BIK1 AIM21 KIP2 EFB1 KIP3 MHP1
